# Diffuse malignant mesothelioma

Organism: Homo sapiens
Source: DisGeNET, all sources
Class: Neoplastic Process

Score 0.1 to 0.3 (1):
MCAM

Score below 0.1, mostly text-mined (6):
- CD47 (CD47 molecule)
- CCN2 (cellular communication network factor 2)
- DES (desmin)
- FGF2 (fibroblast growth factor 2)
- PAX2 (paired box 2)
- BAP1 (BRCA1 associated deubiquitinase 1)

UMLS: C0392400
